YPS1 (aspartyl protease)
Saccharomyces cerevisiae, TFLink, small- and large-scale evidence

Targets (291):
CHO1, DIC1, MFA2, RPL41A, MRPL24, UTH1, LPX1, PUS7, MUP3, WTM2, GAS2, RGA1, RDS3, RRT8, FOL3, MDY2, DIF1, MRT4, MNN1, OST5, TOS6, SNF3, BRE2, EXO70, MCX1,
SOL2, IKI1, DJP1, PRM9, USO1, BAT1, CAJ1, TIR2, OXA1, OAC1, ATG40, FMP27, BOP2, HEM3, STB5, HHF1, NOP8, ALD2, SAM2, SRP14, SAG1, NOP4, SRL1, NIS1, CSR1,
URB1, INN1, CYS3, YSP3, ASR1, IOC4, RPB10, SPA2, MF(ALPHA)2, SAS10, RPL33A, BUD21, MPS3, DAP1, FIG1, SPT5, RPL3, CBS2, IRC20, MF(ALPHA)1, AGA2, PEP3, TOA1, RPS27B, ARN2,
ELO2, RPS1A, RRP43, PRP16, MCT1, HSP10, FIT3, MRPL6, STE3, UFD4, RPT6, RPS30B, VRG4, PXR1, FUN26, MFA1, TOM7, CYT2, CTF13, OAR1, HMLALPHA1, SPL2, VPS54, AKR2, ADO1,
ERG9, KRI1, GDH1, LYS21, VTC3, ALD3, FCF2, FAR7, SDT1, MIX17, APL5, PHO5, CTF8, CCC1, GCN1, HMRA1, EBP2, VMA16, ERG3, PRR1, AIM33, IRC24, TIM10, RIM11, PIR1,
RPL24B, ERR2, ALG13, RIB3, LSB3, LAP2, AOS1, MRL1, ABP140, RPL4B, MVD1, GEP5, YPS1, RPL29, TAZ1, PEX19, TIP20, SPT4, RIB4, RME1, EFT1, CHS7, DMA2, SAD1, SVS1,
STE6, TSC13, PLC1, NOP1, VPS45, UTP14, CYM1, PGA3, PUB1, RBD2, TDH2, RPA34, PTR2, PSH1, ISW2, CTI6, NOP53, LTV1, TY3A-G, RMD6, TIP1, STE2, ALD5, SFI1, IPP1,
RPL37A, VPS4, AGA1, VMA2, TDH1, TIF11, RLF2, TPK2, TUB1, MCA1, URA1, CDC9, KRE1, ISU2, TFG2, NOP10, PYK2, NET1, VPS55, MTC3, WTM1, TOP3, SDH4, ILV6, SPC2,
MATALPHA1, PHM6, UTR4, LEU2, RPL42A, MET17, ENV9, RPE1, TY1B-A, TCB1, SED1, MRPS8, SEC39, MRP4, INO80, NOG2, MEK1, RPL42B, VTC2, LEU1, TSC10, RPL8B, PMI40, YCH1, BAR1,
DBF20, RAD53, HRD3, ULS1, AIM36, LYS1, YIH1, YAP3, EXO84, ICS3, ROK1, IXR1, PCI8, COS12, RPP0, SIF2, BBC1, BAT2, PAU11, BMH2, RPC10, ATH1, RPS30A, NOP15, URA4,
SDS22, THR1, CIS3, RBK1, MRP49, MUM2, LIP5, ATP18, YBT1, FAF1, DSK2, RPL27A, CBR1, ENT1, HAP2, ATG34, BUD27, POL2, KAR1, SDS3, DAT1, TIR1, ABP1, MRPL4, WWM1,
YIP4, TFG1, ADH5, FUS1, PRY2, CAM1, TDH3, RPS11B, TAF1, GPX1, UBC9, ARG4, RNR4, ICT1, RPS4A, MDH2
